ZNF296 (zinc finger protein 296)
Homo sapiens, ChEA3, GTEx co-expression library

Content: the 300 genes whose expression follows the factor's most closely across GTEx samples

Co-expressed genes (300):
CSK, SH3BP1, TREX1, DGUOK-AS1, DAPP1, SIRT7, CD82, IRF5, KDM2B, KCTD5, LMNB1, ABT1, DEF6, PPP1CA, TMEM102, FBXO46, CDT1, NOD2, CCNF, TEC, RAB8A, SEMA4A, PPP4C, MOB3A, GEMIN7,
PTPN6, SIT1, CCDC137, RFC2, MYO1G, CRLF3, BATF, FKBPL, MARK2, RNF113A, ADAT3, GNA15, ARID3A, RAC2, ARHGAP30, DENND2D, AFTPH, CAPZA1, CDCA4, ARF6, N4BP1, ITGB7, POU2F2, E2F2, ARPC2,
APEX2, RINL, RCC2, LPAR5, CENPM, CYTH1, MAP4K1, YDJC, NFKBIE, DARS1-AS1, PUSL1, VPS33B, VPS9D1-AS1, BTK, HCP5, DCLRE1C, SLAMF6, GID8, RPUSD1, SASH3, TNFRSF18, PTBP3, TMEM154, RAB35, LYPLA2,
RMI2, SNX11, PLCG2, GNGT2, RHOH, CD48, DBNL, TBC1D22A, TSPOAP1-AS1, OSTF1, RRM2, LINC00426, CASP2, IL21R, NAGK, BLNK, TCF19, NBEAL2, TONSL, IL2RG, TET3, ZC3H12D, BLOC1S3, CD27, TCAF2,
PSMB9, PYCARD, DOCK2, MTA2, GPR132, ZNF101, SEPTIN1, CORO1A, LINS1, MROH6, LAT2, SAMD10, TAP1, ADGRG5, NCF1, FAM110A, CRYBG1, CXCR3, SYK, MEF2B, MREG, STK4, LSP1, APOBEC3G, DENND1C,
PSD4, DGKA, HDAC10, UNC119, BACC1, P2RY10, SPN, SP140, RHOF, SCIMP, APOBEC3H, ZDHHC12, P2RY8, LPXN, TMPPE, BIK, ARHGAP27, PTPN22, PDE6G, VHL, LINC00528, TNFSF9, ABRACL, HDAC3, TMEM156,
WRAP53, HSH2D, UBALD2, OAS1, BAK1, ORC1, NUP50, LY86, LINC01215, RNASEK, GRK2, MPDZ, RCE1, GM2A, NCF1C, DTX2, APOBEC3D, NUP210, PLEK, ARMC7, DDX41, ZNF581, SLAMF7, PYM1, ACAP1,
GRAP, MCM5, AURKB, INCENP, BORA, TP73, RUNX3, STAP1, CSTF2, PGAM1, CD37, PIK3CD, WNT10A, RNASET2, SNX20, GNB2, ARPC4, PNOC, MACROH2A1, SRPK1, GNB1L, WDFY4, TASL, ISG20, TOP3A,
MPZL3, UBE2C, CCR7, ZNF341, SKAP1, B3GNT8, GRK6, SYTL1, PFKFB4, TNFRSF13C, IRAG2, RPS6KB2, IKZF2, PMAIP1, N4BP3, ZNF490, TNF, RPS6KA1, MCM2, MTMR1, FERMT3, POLD1, PRR14L, CLMB, TRAF3IP3,
TRIM14, PSMB8, IKZF3, ZNF276, TIFA, IRF7, LIMD2, CCDC22, CDC42, ARPC3, RHNO1, TRADD, APOBEC3B, SNRPB, TLE3, EFNA4, ZBED4, PTK2B, STK10, ATAD5, REL, RHBDF2, TNFRSF8, PLAC8, EZH2,
CASP3, TSPO, PTPRCAP, GEMIN7-AS1, FCHO1, ANKRD13D, RAD9A, PPIH, RFXANK, GPR55, ALG6, ZNF430, DUS2, NUSAP1, LYN, LIMK2, GMEB1, TRIM26, CD79A, NIN, TTC28, RUMY2, REEP4, BRMS1, TLR10,
PPCDC, GMIP, SIDT1, NCAPD2, JARID2, NCF1B, TDP1, PSMG3, MTFR2, POLQ, MYBL2, NAPSB, TCL1A, PGLS, ABI1, ARMCX1, ELF4, BAX, IL12RB1, CD53, CCDC88B, CHFR, LAPTM5, ACAP2, NDE1
